Organism: Candidozyma auris
Source: Gene Ontology annotations
Aspect: biological process
Evidence codes: IEA electronic annotation

Genes annotated directly (3):
- CJI97_002066: acts upstream of or within, IEA
- CJI97_003496: acts upstream of or within, IEA
- CJI97_003833: acts upstream of or within, IEA

GO term: DNA topological change
The process in which a transformation is induced in the topological structure of a double-stranded DNA helix, resulting in a change in linking number.
Identifier: GO:0006265
Parent terms: is a DNA metabolic process; is a DNA conformation change
